Organism: Bos taurus
Source: Gene Ontology annotations
Aspect: biological process
Evidence codes: IEA electronic annotation

Genes annotated directly (1):
- SUN2 (Sad1 and UNC84 domain containing 2): involved in, IEA

GO term: nuclear migration along microfilament
The directed movement of the nucleus along microfilaments within the cell, mediated by motor proteins.
Identifier: GO:0031022
Synonyms: nuclear migration, microfilament-mediated
Parent terms: is a nuclear migration; is a actin filament-based movement; is a actin filament-based transport
